collagen type IX trimer (GO:0005594)
Rattus norvegicus, miEAA, GO Annotations indirect mature

microRNAs (1):
- rno-miR-29b-3p
